Organism: Mus musculus
Source: MSigDB 2026.2.Mm, Mammalian Phenotype Ontology

Members (333):
Dgat1, Ccdc3, Sis, Bag3, Aldoc, Or4m1, Rab30, Tnf, Clps, Abhd6, Ahsg, Lgals12, Gna11, Abhd5, Stard10, Dhtkd1, Cyp27a1, Prkab1, Ffar3, Wwox, Slc29a3, Grhl3, Lrrfip1, Pdia6, Rnf10,
Cxcl14, Cideb, C1qtnf12, Jak1, Mettl6, Pck1, Socs2, Cnpy2, Negr1, Cat, Spp1, Mark4, Abcb11, Lrp6, Taco1, Asxl1, Mapk8ip1, Slc25a24, Gpr146, Abhd15, Gcgr, Lpin1, Ces1d, Mia2, Itprid2,
Mgll, Ceacam2, G0s2, Plaat3, Zfp697, Nr2c2, Hkdc1, Mogat2, Pnpla7, Reep1, Mstn, Abca8b, Hnf4a, Plin2, Ppargc1b, Cd36, Tmem167, Ucp3, Pak6, Chrm3, Cidea, Apoc3, Gc, Klb, Nkx2-3,
C3, Pmch, Jakmip3, Prkcd, Grin3b, Ubash3a, Phkb, Ap4e1, Npcd, Snorc, Thrsp, Pde1a, Spart, Ptpn11, Crebbp, Btbd16, Mysm1, D630045J12Rik, Sik3, Nfic, Mtfmt, Tial1, Srebf1, Bscl2, Cav1,
Bbs5, Cacna1b, Psph, Tagap1, Pck2, Farp2, Pik3cb, Angptl3, Tnip1, Fgf23, Cbl, Fam234b, Sirt7, Prkag2, Lpin2, Dpp9, Ccdc92, Htr2c, Arrdc3, Nr1d1, Uox, Cldn23, Atp8b1, Tars3, Tm6sf2,
C2cd4b, Foxo6, Arhgef4, Apol6, Plaat1, Tchp, Gatm, Ppp1r3b, Saa3, Entpd5, Apoe, Cap2, Scube3, Inppl1, C1qtnf5, Snrk, Ccny, Nfkbid, Prkg1, Ttc39b, Osbpl11, Ube2b, Cyth3, Ilrun, Fmo5,
Acbd3, Fabp1, Slc22a18, Angptl4, Ldlr, Dgat2, Tbc1d22a, Acacb, Adipor2, Cidec, Mfsd2a, Acbd5, Wrnip1, Pnpla8, Gm5134, G6pc2, Mtarc1, Gm45837, Ppargc1a, Fabp3, Apof, Cyp4b1, Anxa3, Mark2, Crbn,
Lmna, Dennd5b, Jund, Gnas, Pnpla2, Xbp1, Ins2, Aebp1, Mfsd1, Ucp1, Abcd3, Txndc5, Arv1, Dym, Sgms2, Inpp5k, C1qtnf1, Prdx3, Gpr82, Dhcr24, Apom, Igf2bp2, Helz2, Zfp750, Syk,
Pygl, Sorbs1, Foxa1, Lep, Slc27a5, Igfbp3, Slurp1, Ppp5c, Plin5, Tlr4, Snx12, Dnajc15, Ptpn1, Phyh, Sertad2, Amacr, Sar1b, Zfp704, Mir122, Akt1, Crispld2, Hells, Slc13a5, Rnf7, Crhr2,
Pycr2, Pik3r1, Ffar1, Mpzl3, Insig1, Tmem68, Col11a2, Lif, Agrp, Nxph4, Serpine1, Lpcat3, Aqp3, Pfas, Cdkal1, C1qtnf2, Pparg, Nucks1, Fbxo10, Scp2, Hsd3b7, Acot13, Ralgapa2, Ncoa3, Cacna2d3,
Slc51a, Sh3tc1, Kiss1r, Angptl8, Il17rc, Ppard, Hsd11b1, Lipe, Apob, Pgrmc1, Fam83g, Ces2a, Dusp1, Gt(ROSA)26Sor, Ndufs1, Tmem41b, Wdr45, Cisd2, Dbnl, Hint2, Lncenc1, Pycr1, Mlxipl, Ubr1, Sox17,
Ctsa, Gstk1, Elk4, Wac, Cldn12, Atp13a3, Hif1an, Dll1, Pon3, Fads1, Slain2, Lyn, Scd2, Grin2d, Pank1, Hpn, Enam, Fam117b, Gpam, Creb3, Cenpo, Diaph3, Fabp4, Zbtb22, Pcdh15,
Akt2, Csnk2a2, Sra1, Lpin3, Ghr, Umod, Acsl5, Lepr, Pla2g12b, Apoa4, Usp20, Mpc2, Retn, Prkar2b, Pitx3, Hacl1, Lyplal1, Ska2, Cebpb, Scd1, Slc5a10, Mc3r, Bmal1, Slc35f6, Cnot3,
Nepn, Pitpna, Foxo1, Ostm1, Pax7, Plin4, Fabp6, Chd7

Set: MP_DECREASED_TRIGLYCERIDE_LEVEL
reduced concentration of naturally occurring esters of three fatty acids and glycerol; triglycerides are widespread in adipose tissue, commonly circulate in the blood in the form of lipoproteins, and are involved in the process of bidirectional transference of adipose fat and blood glucose with the liver
Exact source: MP:0005318
